microRNA set: mitotic spindle organization (GO:0007052)
Species: Homo sapiens
Database: miEAA, GO Annotations indirect mature

microRNAs (972):
hsa-miR-6760-5p, hsa-miR-4675, hsa-miR-2467-3p, hsa-miR-6893-5p, hsa-miR-186-5p, hsa-miR-25-3p, hsa-miR-30c-2-3p, hsa-miR-1587, hsa-miR-1250-5p, hsa-miR-1296-3p, hsa-miR-6854-5p, hsa-miR-3652, hsa-miR-1238-3p, hsa-miR-4709-5p, hsa-miR-552-3p, hsa-miR-548z, hsa-miR-548az-3p, hsa-miR-6751-5p, hsa-miR-4310, hsa-miR-5189-3p, hsa-miR-326, hsa-miR-4456, hsa-miR-559, hsa-miR-548t-5p, hsa-miR-4716-3p,
hsa-miR-1911-5p, hsa-miR-1468-3p, hsa-miR-3198, hsa-miR-10b-3p, hsa-miR-6758-5p, hsa-miR-548am-5p, hsa-miR-6077, hsa-miR-486-3p, hsa-miR-192-5p, hsa-miR-6862-3p, hsa-miR-3148, hsa-miR-27a-3p, hsa-miR-6769a-5p, hsa-miR-1247-3p, hsa-miR-376a-5p, hsa-miR-1302, hsa-miR-8082, hsa-miR-554, hsa-miR-17-3p, hsa-miR-3929, hsa-miR-3689c, hsa-miR-660-3p, hsa-miR-548u, hsa-miR-3666, hsa-miR-4668-5p,
hsa-miR-6839-5p, hsa-miR-520a-3p, hsa-miR-34a-5p, hsa-miR-6796-3p, hsa-miR-451b, hsa-miR-103a-3p, hsa-miR-4529-5p, hsa-miR-548g-5p, hsa-miR-605-5p, hsa-miR-99a-3p, hsa-miR-6778-3p, hsa-miR-26a-2-3p, hsa-miR-766-5p, hsa-miR-548e-3p, hsa-miR-4777-5p, hsa-miR-542-3p, hsa-miR-5190, hsa-miR-96-3p, hsa-miR-1183, hsa-miR-4723-5p, hsa-miR-4720-3p, hsa-miR-4469, hsa-miR-501-5p, hsa-miR-3622b-5p, hsa-miR-3151-5p,
hsa-miR-8076, hsa-miR-4704-3p, hsa-miR-513c-5p, hsa-miR-548ab, hsa-miR-1255b-5p, hsa-miR-4436b-3p, hsa-miR-3922-3p, hsa-miR-3943, hsa-miR-1237-5p, hsa-miR-6074, hsa-miR-548o-5p, hsa-miR-96-5p, hsa-miR-3686, hsa-miR-6873-5p, hsa-miR-664a-5p, hsa-let-7a-2-3p, hsa-miR-1910-3p, hsa-miR-302c-5p, hsa-let-7g-3p, hsa-miR-3065-3p, hsa-miR-6794-5p, hsa-miR-3192-5p, hsa-miR-26a-5p, hsa-miR-5706, hsa-miR-3654,
hsa-miR-519a-5p, hsa-miR-7152-5p, hsa-miR-4703-3p, hsa-miR-2681-3p, hsa-miR-7853-5p, hsa-miR-143-5p, hsa-miR-664a-3p, hsa-miR-4430, hsa-miR-135b-5p, hsa-miR-558, hsa-miR-455-3p, hsa-miR-6805-5p, hsa-miR-203a-3p, hsa-miR-6126, hsa-miR-7515, hsa-miR-3913-5p, hsa-miR-30c-5p, hsa-miR-3179, hsa-miR-2276-3p, hsa-miR-4735-5p, hsa-miR-3178, hsa-miR-508-5p, hsa-miR-1-3p, hsa-miR-1278, hsa-miR-5047,
hsa-miR-520c-5p, hsa-miR-7157-5p, hsa-miR-4323, hsa-miR-1275, hsa-miR-3190-5p, hsa-miR-4488, hsa-miR-5692a, hsa-miR-33a-3p, hsa-miR-3611, hsa-miR-101-3p, hsa-miR-654-5p, hsa-miR-3133, hsa-miR-548a-3p, hsa-miR-146b-3p, hsa-miR-3162-3p, hsa-miR-4257, hsa-miR-15b-5p, hsa-miR-4744, hsa-miR-548av-5p, hsa-miR-7843-5p, hsa-miR-4495, hsa-miR-3155b, hsa-miR-3616-3p, hsa-miR-4654, hsa-miR-4478,
hsa-miR-21-3p, hsa-miR-369-3p, hsa-miR-4311, hsa-miR-3622b-3p, hsa-miR-182-5p, hsa-miR-512-3p, hsa-miR-101-5p, hsa-miR-6771-3p, hsa-miR-1238-5p, hsa-miR-4448, hsa-miR-4297, hsa-miR-6867-3p, hsa-miR-7977, hsa-miR-548ac, hsa-miR-520f-3p, hsa-miR-1322, hsa-miR-6750-5p, hsa-miR-6780a-3p, hsa-miR-9-5p, hsa-miR-548b-3p, hsa-miR-548a-5p, hsa-miR-6879-5p, hsa-miR-7-5p, hsa-miR-6733-5p, hsa-miR-892b,
hsa-miR-92a-1-5p, hsa-miR-4697-5p, hsa-miR-548h-5p, hsa-miR-8072, hsa-miR-590-3p, hsa-miR-548ar-5p, hsa-miR-302d-3p, hsa-miR-6879-3p, hsa-miR-1231, hsa-miR-4286, hsa-miR-4491, hsa-miR-6881-3p, hsa-miR-425-5p, hsa-miR-6891-5p, hsa-miR-181c-5p, hsa-miR-302b-3p, hsa-miR-520f-5p, hsa-miR-132-3p, hsa-miR-876-5p, hsa-miR-4741, hsa-miR-4745-5p, hsa-miR-4728-5p, hsa-miR-221-3p, hsa-miR-8084, hsa-miR-6880-5p,
hsa-miR-22-5p, hsa-miR-219a-2-3p, hsa-miR-760, hsa-miR-6762-5p, hsa-miR-935, hsa-miR-670-3p, hsa-miR-3620-3p, hsa-miR-548x-3p, hsa-miR-519b-3p, hsa-miR-22-3p, hsa-miR-30b-3p, hsa-miR-215-3p, hsa-miR-4779, hsa-miR-4665-5p, hsa-miR-2467-5p, hsa-miR-548f-5p, hsa-miR-129-5p, hsa-miR-6750-3p, hsa-miR-8063, hsa-miR-449b-5p, hsa-miR-1267, hsa-miR-4708-3p, hsa-miR-532-3p, hsa-miR-519b-5p, hsa-miR-924,
hsa-miR-500a-5p, hsa-miR-518e-5p, hsa-miR-3153, hsa-miR-6754-5p, hsa-miR-3177-5p, hsa-miR-450a-1-3p, hsa-miR-193a-5p, hsa-miR-4753-5p, hsa-miR-564, hsa-miR-548as-5p, hsa-miR-6864-5p, hsa-miR-197-3p, hsa-miR-6738-5p, hsa-miR-26a-1-3p, hsa-miR-548aq-3p, hsa-miR-6872-3p, hsa-miR-301a-3p, hsa-miR-4760-3p, hsa-miR-6799-5p, hsa-miR-1827, hsa-miR-4662a-5p, hsa-miR-105-5p, hsa-miR-1248, hsa-miR-3150a-3p, hsa-miR-30d-5p,
hsa-miR-4716-5p, hsa-miR-5698, hsa-miR-192-3p, hsa-miR-4320, hsa-miR-892c-5p, hsa-miR-4290, hsa-miR-523-5p, hsa-miR-5004-5p, hsa-miR-30b-5p, hsa-miR-7111-5p, hsa-miR-548ak, hsa-miR-6808-3p, hsa-miR-4641, hsa-let-7e-5p, hsa-miR-7-2-3p, hsa-miR-676-5p, hsa-miR-452-5p, hsa-miR-34b-3p, hsa-miR-6513-3p, hsa-miR-6728-5p, hsa-miR-6847-3p, hsa-miR-593-5p, hsa-miR-548w, hsa-miR-6822-5p, hsa-miR-8065,
hsa-miR-548h-3p, hsa-miR-6797-5p, hsa-miR-548aj-5p, hsa-miR-8077, hsa-miR-526b-3p, hsa-miR-552-5p, hsa-miR-548ap-5p, hsa-miR-153-5p, hsa-miR-183-5p, hsa-miR-6749-3p, hsa-miR-642a-5p, hsa-miR-4656, hsa-miR-5692b, hsa-miR-193a-3p, hsa-miR-383-3p, hsa-miR-510-5p, hsa-miR-135a-3p, hsa-miR-6873-3p, hsa-miR-6765-5p, hsa-miR-31-3p, hsa-miR-377-5p, hsa-miR-490-3p, hsa-miR-5194, hsa-miR-4486, hsa-miR-6769a-3p,
hsa-miR-4804-5p, hsa-miR-6501-3p, hsa-miR-9500, hsa-miR-3117-5p, hsa-let-7i-5p, hsa-miR-1301-3p, hsa-miR-4659b-3p, hsa-miR-3910, hsa-miR-1253, hsa-miR-6511b-5p, hsa-miR-3664-3p, hsa-miR-656-5p, hsa-miR-6742-5p, hsa-miR-3613-3p, hsa-miR-6868-3p, hsa-miR-616-5p, hsa-miR-6133, hsa-miR-526a-5p, hsa-miR-3145-5p, hsa-miR-143-3p, hsa-miR-660-5p, hsa-miR-1273h-5p, hsa-miR-548d-5p, hsa-miR-4646-5p, hsa-miR-548ae-5p,
hsa-miR-367-5p, hsa-miR-20b-5p, hsa-miR-3121-5p, hsa-miR-548am-3p, hsa-miR-6736-3p, hsa-miR-6856-5p, hsa-miR-6511a-3p, hsa-miR-6765-3p, hsa-miR-450b-3p, hsa-miR-187-3p, hsa-miR-4294, hsa-miR-504-3p, hsa-miR-6808-5p, hsa-miR-548c-5p, hsa-miR-4298, hsa-miR-4301, hsa-miR-1229-3p, hsa-miR-6878-3p, hsa-miR-548k, hsa-miR-4722-5p, hsa-miR-6836-3p, hsa-miR-15a-5p, hsa-miR-548ao-3p, hsa-miR-374b-5p, hsa-miR-3689b-3p,
hsa-miR-3620-5p, hsa-miR-4516, hsa-miR-627-3p, hsa-miR-4472, hsa-miR-4476, hsa-miR-615-3p, hsa-miR-548aj-3p, hsa-miR-1255a, hsa-miR-92a-3p, hsa-miR-4494, hsa-miR-646, hsa-miR-944, hsa-miR-1286, hsa-miR-6884-5p, hsa-miR-454-3p, hsa-miR-3121-3p, hsa-miR-548c-3p, hsa-miR-100-5p, hsa-miR-569, hsa-miR-3190-3p, hsa-miR-8054, hsa-miR-548bb-3p, hsa-miR-135a-5p, hsa-miR-1289, hsa-miR-1292-5p,
hsa-miR-30a-3p, hsa-miR-133a-5p, hsa-miR-1343-5p, hsa-miR-4778-3p, hsa-miR-548i, hsa-miR-4632-5p, hsa-miR-6799-3p, hsa-miR-222-3p, hsa-miR-107, hsa-miR-184, hsa-miR-548p, hsa-miR-1304-5p, hsa-miR-4778-5p, hsa-miR-4433a-3p, hsa-miR-6129, hsa-miR-6739-5p, hsa-miR-6882-3p, hsa-miR-196a-5p, hsa-miR-302e, hsa-miR-4689, hsa-miR-155-5p, hsa-miR-548l, hsa-miR-3940-3p, hsa-miR-4684-5p, hsa-miR-4763-3p,
hsa-miR-204-3p, hsa-miR-218-5p, hsa-miR-6878-5p, hsa-miR-4504, hsa-miR-193b-5p, hsa-miR-6132, hsa-miR-199a-3p, hsa-miR-6124, hsa-miR-7156-3p, hsa-miR-130b-3p, hsa-miR-6876-3p, hsa-miR-4470, hsa-miR-548ae-3p, hsa-miR-3914, hsa-miR-4441, hsa-miR-371b-3p, hsa-miR-4313, hsa-miR-1233-5p, hsa-miR-6796-5p, hsa-miR-8059, hsa-miR-2053, hsa-miR-378a-5p, hsa-miR-328-3p, hsa-miR-493-5p, hsa-miR-619-5p,
hsa-miR-4762-5p, hsa-miR-6769b-3p, hsa-miR-6811-5p, hsa-miR-5001-5p, hsa-miR-7106-5p, hsa-miR-548y, hsa-miR-1323, hsa-miR-6870-5p, hsa-miR-4452, hsa-miR-3167, hsa-miR-6794-3p, hsa-miR-3922-5p, hsa-miR-4424, hsa-miR-941, hsa-miR-373-5p, hsa-miR-548b-5p, hsa-miR-3667-3p, hsa-miR-4644, hsa-miR-518f-5p, hsa-miR-514b-5p, hsa-miR-6833-5p, hsa-miR-769-3p, hsa-miR-4447, hsa-miR-1245b-3p, hsa-miR-5787,
hsa-miR-18a-5p, hsa-miR-877-3p, hsa-miR-3156-3p, hsa-miR-6507-5p, hsa-miR-181a-5p, hsa-miR-6511b-3p, hsa-miR-6780a-5p, hsa-miR-548ao-5p, hsa-miR-1914-3p, hsa-miR-483-3p, hsa-miR-6795-5p, hsa-miR-6845-3p, hsa-miR-519d-3p, hsa-miR-874-5p, hsa-miR-150-5p, hsa-miR-744-5p, hsa-miR-548j-3p, hsa-miR-939-5p, hsa-miR-520d-3p, hsa-miR-324-5p, hsa-miR-4279, hsa-miR-4463, hsa-miR-4724-5p, hsa-miR-148b-3p, hsa-miR-154-5p,
hsa-miR-766-3p, hsa-miR-5011-5p, hsa-miR-5581-5p, hsa-miR-3975, hsa-miR-518d-5p, hsa-miR-5003-5p, hsa-miR-15b-3p, hsa-miR-6089, hsa-miR-6770-3p, hsa-miR-548az-5p, hsa-miR-142-3p, hsa-miR-548ar-3p, hsa-miR-371b-5p, hsa-miR-4434, hsa-miR-20a-5p, hsa-miR-223-3p, hsa-miR-3123, hsa-miR-940, hsa-miR-1236-5p, hsa-miR-125b-5p, hsa-miR-1226-3p, hsa-miR-212-3p, hsa-miR-4293, hsa-miR-6888-3p, hsa-miR-3152-5p,
hsa-miR-5691, hsa-miR-4309, hsa-miR-5687, hsa-miR-376a-3p, hsa-miR-2276-5p, hsa-miR-6788-5p, hsa-miR-3194-3p, hsa-miR-664b-3p, hsa-miR-506-5p, hsa-miR-4768-3p, hsa-miR-522-5p, hsa-miR-8083, hsa-miR-4758-5p, hsa-miR-149-5p, hsa-miR-485-5p, hsa-miR-5189-5p, hsa-miR-3937, hsa-miR-34b-5p, hsa-miR-4467, hsa-miR-6083, hsa-miR-16-5p, hsa-miR-431-5p, hsa-miR-3960, hsa-miR-6820-3p, hsa-miR-320a-3p,
hsa-miR-423-5p, hsa-miR-6883-5p, hsa-miR-6892-3p, hsa-miR-5584-5p, hsa-miR-382-5p, hsa-miR-6827-5p, hsa-miR-1285-3p, hsa-miR-5010-5p, hsa-miR-3677-5p, hsa-miR-519a-3p, hsa-miR-449a, hsa-miR-219b-3p, hsa-miR-23a-3p, hsa-miR-34c-5p, hsa-miR-6499-3p, hsa-miR-4755-3p, hsa-miR-367-3p, hsa-miR-7110-3p, hsa-miR-6876-5p, hsa-miR-4325, hsa-miR-939-3p, hsa-miR-6791-5p, hsa-miR-1911-3p, hsa-miR-6741-3p, hsa-miR-24-2-5p,
hsa-miR-520c-3p, hsa-miR-4505, hsa-miR-135b-3p, hsa-miR-892c-3p, hsa-miR-491-5p, hsa-miR-3140-3p, hsa-miR-4433b-3p, hsa-miR-6748-3p, hsa-miR-3609, hsa-miR-6840-3p, hsa-miR-3660, hsa-miR-296-5p, hsa-miR-920, hsa-miR-30d-3p, hsa-miR-27b-3p, hsa-miR-6720-5p, hsa-miR-520b-3p, hsa-miR-581, hsa-miR-626, hsa-let-7b-5p, hsa-miR-323a-3p, hsa-miR-122b-3p, hsa-miR-548ad-5p, hsa-miR-32-3p, hsa-miR-373-3p,
hsa-miR-548j-5p, hsa-miR-4732-5p, hsa-miR-18a-3p, hsa-miR-3120-3p, hsa-miR-5587-3p, hsa-miR-518a-5p, hsa-miR-363-3p, hsa-miR-758-3p, hsa-miR-4526, hsa-miR-4421, hsa-miR-6849-3p, hsa-miR-7852-3p, hsa-miR-3175, hsa-miR-1290, hsa-miR-6757-3p, hsa-miR-548as-3p, hsa-miR-1913, hsa-miR-520e-3p, hsa-miR-3176, hsa-miR-3714, hsa-miR-612, hsa-miR-4682, hsa-miR-1226-5p, hsa-miR-518c-5p, hsa-miR-579-3p,
hsa-miR-5703, hsa-miR-1909-3p, hsa-miR-548ah-5p, hsa-miR-4660, hsa-miR-21-5p, hsa-miR-6715b-3p, hsa-miR-636, hsa-miR-6735-5p, hsa-miR-6785-5p, hsa-miR-4784, hsa-miR-432-5p, hsa-miR-551b-3p, hsa-miR-378g, hsa-miR-1206, hsa-miR-4698, hsa-miR-17-5p, hsa-miR-4474-5p, hsa-miR-6792-3p, hsa-miR-548bb-5p, hsa-miR-30c-1-3p, hsa-miR-6165, hsa-miR-6512-3p, hsa-miR-106b-5p, hsa-miR-4782-5p, hsa-miR-519c-3p,
hsa-miR-181d-5p, hsa-miR-26b-5p, hsa-miR-6890-3p, hsa-miR-129-1-3p, hsa-miR-3127-3p, hsa-miR-5683, hsa-miR-3187-5p, hsa-miR-1224-3p, hsa-miR-5699-3p, hsa-miR-4721, hsa-miR-548t-3p, hsa-miR-1825, hsa-miR-24-1-5p, hsa-miR-3612, hsa-miR-6086, hsa-miR-30a-5p, hsa-miR-1283, hsa-miR-1207-5p, hsa-miR-410-3p, hsa-miR-6506-5p, hsa-miR-4668-3p, hsa-miR-548aa, hsa-miR-4270, hsa-miR-6088, hsa-miR-637,
hsa-miR-5589-3p, hsa-let-7a-5p, hsa-miR-653-5p, hsa-miR-3918, hsa-miR-6825-5p, hsa-miR-4278, hsa-miR-4492, hsa-let-7c-5p, hsa-miR-1307-3p, hsa-miR-657, hsa-miR-6734-3p, hsa-miR-497-5p, hsa-miR-548o-3p, hsa-miR-4676-3p, hsa-miR-506-3p, hsa-miR-148a-3p, hsa-miR-3188, hsa-miR-7161-5p, hsa-miR-4739, hsa-miR-6779-5p, hsa-miR-5681b, hsa-miR-324-3p, hsa-miR-5582-3p, hsa-miR-650, hsa-miR-6805-3p,
hsa-miR-512-5p, hsa-miR-541-3p, hsa-miR-4282, hsa-miR-3187-3p, hsa-miR-6803-5p, hsa-miR-629-3p, hsa-miR-7976, hsa-miR-3919, hsa-miR-4306, hsa-miR-4428, hsa-miR-183-3p, hsa-miR-744-3p, hsa-miR-193b-3p, hsa-miR-6501-5p, hsa-miR-31-5p, hsa-miR-302a-3p, hsa-miR-137-3p, hsa-miR-328-5p, hsa-miR-372-3p, hsa-miR-6127, hsa-miR-548aq-5p, hsa-miR-6875-3p, hsa-miR-4731-5p, hsa-miR-4713-5p, hsa-miR-6762-3p,
hsa-miR-6769b-5p, hsa-miR-214-3p, hsa-miR-8055, hsa-miR-6130, hsa-miR-942-3p, hsa-miR-3184-5p, hsa-miR-130a-3p, hsa-miR-1225-3p, hsa-miR-4774-3p, hsa-miR-4756-3p, hsa-miR-762, hsa-miR-524-5p, hsa-miR-4481, hsa-miR-4657, hsa-miR-4677-3p, hsa-miR-505-5p, hsa-miR-299-3p, hsa-miR-140-3p, hsa-miR-6860, hsa-miR-185-5p, hsa-miR-4797-5p, hsa-miR-32-5p, hsa-miR-6090, hsa-miR-542-5p, hsa-miR-3662,
hsa-miR-500a-3p, hsa-miR-6858-5p, hsa-miR-6516-3p, hsa-miR-520d-5p, hsa-miR-99b-3p, hsa-miR-4696, hsa-miR-1277-5p, hsa-miR-5586-5p, hsa-miR-6887-5p, hsa-miR-765, hsa-miR-5089-5p, hsa-miR-509-3-5p, hsa-miR-6511a-5p, hsa-miR-4685-3p, hsa-miR-4312, hsa-miR-7160-5p, hsa-miR-6842-5p, hsa-miR-6716-5p, hsa-miR-548au-5p, hsa-miR-494-3p, hsa-miR-4423-5p, hsa-miR-7703, hsa-miR-4794, hsa-miR-4498, hsa-miR-126-3p,
hsa-miR-505-3p, hsa-miR-210-3p, hsa-miR-301b-3p, hsa-miR-29a-3p, hsa-miR-942-5p, hsa-miR-138-1-3p, hsa-miR-425-3p, hsa-miR-298, hsa-miR-302c-3p, hsa-miR-10a-5p, hsa-miR-4756-5p, hsa-miR-5580-3p, hsa-miR-5692c, hsa-miR-6817-3p, hsa-miR-6835-5p, hsa-miR-92a-2-5p, hsa-miR-1249-5p, hsa-miR-199a-5p, hsa-miR-522-3p, hsa-miR-6852-5p, hsa-miR-7154-3p, hsa-miR-106a-5p, hsa-miR-4487, hsa-miR-6845-5p, hsa-miR-5591-5p,
hsa-miR-4300, hsa-miR-4708-5p, hsa-miR-6732-5p, hsa-miR-665, hsa-miR-1252-3p, hsa-miR-103b, hsa-miR-6752-5p, hsa-miR-887-5p, hsa-miR-6726-5p, hsa-miR-331-3p, hsa-miR-4786-5p, hsa-miR-548aw, hsa-miR-335-5p, hsa-miR-4766-3p, hsa-miR-340-5p, hsa-miR-409-5p, hsa-miR-4769-5p, hsa-miR-7705, hsa-miR-891a-3p, hsa-miR-6777-3p, hsa-miR-527, hsa-miR-423-3p, hsa-miR-3163, hsa-miR-23b-3p, hsa-miR-6834-5p,
hsa-miR-3164, hsa-miR-181b-5p, hsa-miR-548d-3p, hsa-miR-877-5p, hsa-miR-449c-5p, hsa-miR-651-5p, hsa-miR-372-5p, hsa-miR-6813-5p, hsa-miR-4326, hsa-miR-802, hsa-miR-2682-5p, hsa-miR-548f-3p, hsa-miR-6779-3p, hsa-miR-4691-5p, hsa-miR-30e-3p, hsa-miR-3688-5p, hsa-miR-8485, hsa-miR-371a-5p, hsa-miR-1233-3p, hsa-miR-4429, hsa-miR-578, hsa-miR-4266, hsa-miR-6885-5p, hsa-miR-6836-5p, hsa-miR-6721-5p,
hsa-miR-122-5p, hsa-miR-659-3p, hsa-miR-3155a, hsa-miR-124-3p, hsa-miR-3689a-3p, hsa-miR-5696, hsa-miR-3183, hsa-miR-2278, hsa-miR-5591-3p, hsa-miR-199b-5p, hsa-miR-500b-3p, hsa-miR-3944-5p, hsa-miR-3122, hsa-miR-3173-3p, hsa-miR-885-3p, hsa-miR-6832-5p, hsa-miR-3674, hsa-miR-6792-5p, hsa-miR-6809-5p, hsa-miR-1914-5p, hsa-miR-98-5p, hsa-miR-4679, hsa-miR-625-5p, hsa-miR-19a-3p, hsa-miR-1250-3p,
hsa-miR-224-3p, hsa-miR-1252-5p, hsa-miR-29a-5p, hsa-miR-374c-3p, hsa-miR-5571-5p, hsa-miR-30e-5p, hsa-miR-4695-5p, hsa-miR-6823-5p, hsa-miR-502-3p, hsa-miR-548ay-5p, hsa-miR-4536-5p, hsa-miR-378j, hsa-miR-6791-3p, hsa-miR-3665, hsa-miR-4525, hsa-miR-374a-5p, hsa-miR-708-5p, hsa-miR-4510, hsa-miR-3127-5p, hsa-miR-544a, hsa-miR-4517, hsa-miR-4671-3p, hsa-miR-7106-3p, hsa-miR-548ax, hsa-miR-2054,
hsa-miR-873-5p, hsa-miR-3675-3p, hsa-miR-3622a-3p, hsa-miR-6773-3p, hsa-miR-4781-3p, hsa-miR-3202, hsa-miR-6513-5p, hsa-miR-6734-5p, hsa-miR-5589-5p, hsa-miR-216a-5p, hsa-miR-296-3p, hsa-miR-6829-5p, hsa-miR-6514-5p, hsa-miR-1321, hsa-miR-4723-3p, hsa-miR-19b-3p, hsa-miR-6829-3p, hsa-miR-215-5p, hsa-miR-6871-3p, hsa-miR-7844-5p, hsa-miR-7851-3p, hsa-miR-874-3p, hsa-miR-99a-5p, hsa-miR-7113-3p, hsa-miR-504-5p,
hsa-miR-5585-5p, hsa-miR-3668, hsa-miR-6507-3p, hsa-miR-6134, hsa-miR-519c-5p, hsa-miR-4287, hsa-miR-339-5p, hsa-miR-7109-5p, hsa-miR-484, hsa-miR-3150b-3p, hsa-miR-3120-5p, hsa-miR-548n, hsa-miR-1205, hsa-miR-548x-5p, hsa-miR-188-3p, hsa-miR-5583-3p, hsa-miR-409-3p, hsa-miR-6763-5p, hsa-miR-4534, hsa-miR-577, hsa-miR-4659a-3p, hsa-miR-548ap-3p, hsa-miR-7111-3p, hsa-miR-149-3p, hsa-miR-1260b,
hsa-miR-5702, hsa-miR-4646-3p, hsa-miR-4292, hsa-miR-3135b, hsa-miR-4770, hsa-miR-24-3p, hsa-miR-4649-3p, hsa-miR-6838-3p, hsa-miR-5693, hsa-miR-4471, hsa-miR-7-1-3p, hsa-miR-5581-3p, hsa-miR-2113, hsa-miR-205-5p, hsa-miR-4284, hsa-miR-4649-5p, hsa-miR-548ah-3p, hsa-miR-3160-3p, hsa-miR-93-5p, hsa-miR-937-5p, hsa-miR-4295, hsa-miR-190a-3p, hsa-miR-7849-3p, hsa-miR-769-5p, hsa-miR-6722-3p,
hsa-miR-4490, hsa-miR-4446-3p, hsa-miR-3119, hsa-miR-6784-3p, hsa-miR-6516-5p, hsa-miR-6778-5p, hsa-miR-7110-5p, hsa-miR-186-3p, hsa-miR-3173-5p, hsa-miR-6085, hsa-miR-6729-5p, hsa-miR-4477a, hsa-miR-195-5p, hsa-miR-6756-3p, hsa-miR-4671-5p, hsa-miR-936, hsa-miR-92b-3p, hsa-miR-4693-3p, hsa-miR-4693-5p, hsa-miR-185-3p, hsa-miR-5197-3p, hsa-miR-4468
